Set: RNA polymerase II transcription factor complex (GO:0090575)
Species: Caenorhabditis elegans
Database: WormEnrichr library GO Cellular Component AutoRIF Predicted zscore
Set type: genes predicted for the term from their co-expression with genes already linked to it

Genes (200):
abl-1, adr-1, afd-1, ags-3, ain-2, alg-2, arrd-4, asd-1, atf-6, atg-2, attf-2, attf-4, B0228.6, bath-9, baz-2, bet-2, bra-1, C01G6.3, C05D9.7, C05E11.3, C06B8.7, C07D10.5, C16H3.3, C17E4.20, C33D9.5,
C35E7.5, C52B9.8, cam-1, cbp-1, cdc-14, cdc-25.2, cdh-4, cdl-1, cec-8, ced-11, ceh-20, ceh-27, cfz-2, chd-3, chd-7, chdp-1, cht-1, citk-1, cls-3, cnt-2, coh-1, crb-1, cst-1, daf-1, daf-19,
daf-3, ddr-2, din-1, dip-2, dlg-1, dpy-21, dpy-22, dpy-27, ebax-1, EEED8.15, efn-4, egl-27, elks-1, epg-7, eya-1, F09C8.2, F13C5.2, F20C5.6, F31A3.5, F33E2.5, F33H2.3, F44F1.6, F46H5.4, F48F7.6, F52G3.1,
F53B3.5, F54C8.6, F54D5.5, F59C12.3, faxc-1, fbxc-40, fbxc-51, gei-4, gei-8, gogo-1, grdn-1, grk-1, hcp-6, hil-3, his-24, hlh-2, hmg-11, hmp-1, hpk-1, hrpa-1, hrpr-1, hst-3.2, htz-1, igcm-3, inso-1,
inx-2, inx-3, jmjd-2, K09F5.6, K10C3.4, kal-1, ldb-1, let-418, let-526, lgl-1, lin-15B, lin-17, lin-59, lin-66, lron-11, lsy-2, mab-20, madd-2, magi-1, mbk-1, mbk-2, mec-8, mig-10, mig-13, mig-38,
miz-1, mnp-1, myrf-2, ncam-1, ncx-3, nhl-3, nhr-25, nhr-46, nlr-1, nono-1, nrde-3, nsy-1, ntl-2.1, nurf-1, ogt-1, pbrm-1, peli-1, pha-4, pkn-1, plx-2, pop-1, pqn-39, pqn-41, pqn-65, ptp-3,
pxd-1, R04E5.8, sax-3, scd-1, sdc-1, sdn-1, sea-2, set-16, sex-1, skr-21, sli-1, sma-9, snx-27, sop-2, sor-1, spat-3, spc-1, sto-1, sup-26, sup-37, swan-1, swsn-1, swsn-4, swsn-7, syd-2,
syg-2, T09B4.5, T24B8.3, T26C12.3, taf-3, tam-1, ten-1, toca-1, tres-1, tsp-21, ubc-3, unc-70, unc-73, unc-84, vab-15, W03G11.4, wnk-1, Y39G10AR.11, Y49A10A.2, Y59C2A.3, Y71A12B.18, Y82E9BR.17, zag-1, ZK1053.4, ztf-6
